Organism: Drosophila melanogaster
Source: FlyBase gene groups

Members (91):
CG4291 snRNA:U1:95Ca CG6686 LSm7 Usp39 snRNA:U2:14B snRNA:U4:38AB U2A CG2685 snRNP-U1-70K snRNA:U2:38ABa fand Prp31 CG6610 CG11964 Sf3a2 CG17266 Bx42 l(1)10Bb snRNA:U2:34ABa snRNA:U1:95Cc Sf3a1 crn U4-U6-60K LSm3
Prp8 snRNA:U2:34ABc Prp3 Tango4 Cypl hoip Sf3b5 Sf3b6 CG10418 Prp38 SmD1 SmF Sf3b2 cyp33 CG4849 snRNA:U2:34ABb CG5808 snRNA:U2:38ABb Dhx15 CG17768 CG9344 snRNP-U1-C BCAS2 Phf5a Sf3b3
snRNA:U1:95Cb Brr2 CG2021 SmB CG9667 Prp6 CG31368 snRNA:U6:96Ac CG14641 SNRPG Cdc5 beag Dim1 CG3436 snRNA:U5:38ABb snRNA:U5:23D snf snRNA:U6:96Aa Prp19 SmD3 snRNA:U5:14B c12.1 snRNA:U1:82Eb snRNA:U1:21D snRNA:U5:35D
SmE CG11586 SmD2 noi snRNA:U5:34A snRNA:U4:25F snRNA:U5:63BC snRNA:U6:96Ab snRNA:U5:38ABa Sf3b1 Spx Smu1 snRNA:U4:39B CG10333 Mfap1 sip1

Gene group: Spliceosome complex b (SPL-C-B)
Identifier: FBgg0000539
Parent terms: subgroup of Spliceosome complex intermediates (SPL-INT)
